papillary renal cell carcinoma
Mus musculus, Alliance of Genome Resources disease annotations

A renal cell carcinoma that is characterized by the development of multiple, bilateral papillary renal tumors.

Identifier: DOID:4465
Synonyms: chromophil carcinoma of kidney; papillary kidney carcinoma; papillary renal cell carcinoma 1; PAPILLARY RENAL CELL CARCINOMA TYPE 1; RCCP1; sporadic papillary renal cell carcinoma
Parent terms: is a papillary carcinoma; is a renal cell carcinoma
Evidence codes: IEA electronic annotation

Associated genes (4):
- Met (met proto-oncogene, receptor tyrosine kinase): implicated via orthology, IEA based on MET (Hsa)
- Mir210 (microRNA 210): marker via orthology, IEA based on MIR210 (Hsa)
- Myc (Myc proto-oncogene, bHLH transcription factor): marker via orthology, IEA based on MYC (Hsa)
- Prcc (papillary renal cell carcinoma (translocation-associated)): implicated via orthology, IEA based on PRCC (Hsa)
